Phenotype: abnormal heart echocardiography feature
Species: Rattus norvegicus
Database: Rat Genome Database, Mammalian Phenotype annotations
Description: any anomaly in echocardiographic representation of systolic and diastolic function, ventricular compliance, valvular function, or interventricular septum features
Identifier: MP:0011925
Parent terms: is a abnormal cardiovascular system physiology

Genes whose perturbation gives this phenotype (1):
- Dmd (dystrophin): PMID:25310701
